# NONMMUG001120

Organism: Mus musculus
Source: miEAA, NPInter mature

microRNAs (3):
mmu-miR-202-5p mmu-miR-216a-5p mmu-miR-216b-5p
